Organism: Drosophila melanogaster
Source: FlyEnrichr library GO Cellular Component 2018
Set type: genes annotated to a Gene Ontology cellular component

Genes (17):
Psn, Lrrk, Hgsnat, Ctns, CG6707, comm, Spp, Pex23, SppL, CG7523, Zip48C, Arl8, HPS4, Iml1, Sk2, Trpml, Vps39

Gene set: lytic vacuole membrane (GO:0098852)
